GO Biological Process Annotations
Organism: Homo sapiens
Source: Harmonizome
curated annotations of genes with biological processes

## positive regulation of early endosome to recycling endosome transport
Any process that activates or increases the frequency, rate or extent of early endosome to recycling endosome transport. (Gene Ontology, GO_1902955)
Genes: SORL1

## negative regulation of prostaglandin biosynthetic process
Any process that stops, prevents, or reduces the frequency, rate or extent of the chemical reactions and pathways resulting in the formation of prostaglandin. (Gene Ontology, GO_0031393)
Genes: SIRT1

## mesenchymal to epithelial transition involved in renal vesicle formation
A transition where a mesenchymal cell establishes apical/basolateral polarity,forms intercellular adhesive junctions, synthesizes basement membrane components and becomes an epithelial cell that will contribute to the shaping of the renal vesicle. (Gene Ontology, GO_0072036)
Genes: SMO

## vasodilation by acetylcholine involved in regulation of systemic arterial blood pressure
The process in which acetylcholine signaling causes vasodilation, resulting in a change in blood pressure. (Gene Ontology, GO_0003069)
Genes: SOD2

## cellular response to l-ascorbic acid
Any process that results in a change in state or activity of a cell (in terms of movement, secretion, enzyme production, gene expression, etc.) as a result of an L-ascorbic acid (vitamin C) stimulus. (Gene Ontology, GO_0071298)
Genes: LEP

## positive regulation of type b pancreatic cell development
Any process that activates or increases the frequency, rate or extent of pancreatic B cell development. (Gene Ontology, GO_2000078)
Genes: BAD, NKX6-1, RFX3

## endodermal cell fate commitment
The cell differentiation process that results in commitment of a cell to become part of the endoderm. (Gene Ontology, GO_0001711)
Genes: CDC73, CTNNB1, CTR9, LEO1, PAF1, RTF1

## auditory receptor cell fate determination
The process in which a cell becomes capable of differentiating autonomously into an auditory hair cell regardless of its environment; upon determination, the cell fate cannot be reversed. (Gene Ontology, GO_0042668)
Genes: ATOH1, HES1, HES5

## response to defense-related host nitric oxide production
Any process that results in a change in state or activity of a cell or an organism (in terms of movement, secretion, enzyme production, gene expression, etc.) as a result of nitric oxide produced as part of the defense response of the host organism. The host is defined as the larger of the organisms involved in a symbiotic interaction. (Gene Ontology, GO_0052565)
Genes: GUCY1A1, TLR2

## negative regulation of metanephric mesenchymal cell migration
Any process that stops, prevents or reduces the frequency, rate or extent of metanephric mesenchymal cell migration. (Gene Ontology, GO_2000590)
Genes: ADIPOQ

## positive regulation of mismatch repair
Any process that activates or increases the frequency, rate or extent of mismatch repair. (Gene Ontology, GO_0032425)
Genes: PRKCG

## vasoconstriction of artery involved in baroreceptor response to lowering of systemic arterial blood pressure
A process that is triggered by vasomotor excitation and results in a decrease in the diameter of an artery during the baroreceptor response to decreased blood pressure. (Gene Ontology, GO_0001987)
Genes: ADRA1B

## positive regulation of cardiac muscle hypertrophy in response to stress
Any process that activates or increases the frequency, rate or extent of cardiac muscle hypertrophy in response to stress. (Gene Ontology, GO_1903244)
Genes: PPP3CA, TRPC3

## positive regulation of membrane depolarization during cardiac muscle cell action potential
Any process that activates or increases the frequency, rate or extent of membrane depolarization during a cardiac muscle cell action potential. (Gene Ontology, GO_1900827)
Genes: ANK3

## negative regulation of nitric oxide mediated signal transduction
Any process that decreases the rate, frequency or extent of nitric oxide mediated signal transduction. Nitric oxide mediated signal transduction is a series of molecular signals mediated by the detection of nitric oxide (NO). (Gene Ontology, GO_0010751)
Genes: ATP2B4, SPINK1, THBS1

## somatic recombination of t cell receptor gene segments
The process in which T cell receptor genes are formed through recombination of the germline genetic elements, also known as T cell receptor gene segments. (Gene Ontology, GO_0002681)
Genes: BCL11B, LEF1, LIG4, PRKDC, TCF7

## regulation of plasmacytoid dendritic cell cytokine production
Any process that modulates the frequency, rate, or extent of plasmacytoid dendritic cell cytokine production. (Gene Ontology, GO_0002736)
Genes: BST2

## regulation of store-operated calcium channel activity
Any process that modulates the frequency, rate or extent of store-operated calcium channel activity. (Gene Ontology, GO_1901339)
Genes: CRACR2A, PLA2G6, PLCG2, STIM1, STIM2

## cerebral cortex gabaergic interneuron fate commitment
The process in which the developmental fate of a neuroblast becomes restricted such that it will develop into a GABAergic interneuron residing in the cerebral cortex. (Gene Ontology, GO_0021893)
Genes: DLX1, DLX2

## tetrahydrobiopterin biosynthetic process
The chemical reactions and pathways resulting in the formation of tetrahydrobiopterin, the reduced form of biopterin (2-amino-4-hydroxy-6-(1,2-dihydroxypropyl)-pteridine). It functions as a hydroxylation coenzyme, e.g. in the conversion of phenylalanine to tyrosine. (Gene Ontology, GO_0006729)
Genes: GCH1, PCBD1, PCBD2, PTS, QDPR, SPR

## peptide antigen assembly with mhc class ii protein complex
The binding of a peptide to the antigen binding groove of an MHC class II protein complex. (Gene Ontology, GO_0002503)
Genes: HLA-DMB, HLA-DRA

## protein insertion into mitochondrial membrane involved in apoptotic signaling pathway
The process in which a protein is incorporated into a mitochondrial membrane as the initial phase of the mitochondrial membrane permeabilization that takes place in the apoptotic signaling pathway. (Gene Ontology, GO_0001844)
Genes: BAX, MOAP1

## mitochondrial proton-transporting atp synthase complex assembly
The aggregation, arrangement and bonding together of a proton-transporting ATP synthase in the mitochondrial inner membrane. (Gene Ontology, GO_0033615)
Genes: OXA1L, TMEM70

## regulation of t-helper 17 cell lineage commitment
Any process that modulates the frequency, rate or extent of T-helper 17 cell lineage commitment. (Gene Ontology, GO_2000328)
Genes: IL12B, IL12RB1, IL23A, IL23R

## cell-cell signaling involved in cell-cell junction organization
Any cell-cell signaling that is involved in cell-cell junction organization. (Gene Ontology, GO_1901350)
Genes: TJP1

## b cell receptor apoptotic signaling pathway
An extrinsic apoptotic signaling pathway initiated by the cross-linking of an antigen receptor on a B cell. (Gene Ontology, GO_1990117)
Genes: BAX

## establishment of body hair or bristle planar orientation
Orientation of hairs or sensory bristles that cover the body surface of an adult, such that they all point in a uniform direction along the plane of the epithelium from which they project. (Gene Ontology, GO_0048104)
Genes: CELSR1, VANGL2

## positive regulation of interleukin-1 alpha production
Any process that activates or increases the frequency, rate, or extent of interleukin-1 alpha production. (Gene Ontology, GO_0032730)
Genes: CASP1, CCL20, ISL1, P2RX7, PANX1

## myeloid dendritic cell cytokine production
Any process that contributes to cytokine production by a myeloid dendritic cell. (Gene Ontology, GO_0002372)
Genes: CAMK4

## positive regulation of type i hypersensitivity
Any process that activates or increases the frequency, rate or extent of type I hypersensitivity, a type of inflammatory response. (Gene Ontology, GO_0001812)
Genes: FCER1A, FCER1G

